GO term: GDP-Man:Man(3)GlcNAc(2)-PP-Dol alpha-1,2-mannosyltransferase activity
Species: Arabidopsis thaliana
Database: Gene Ontology annotations
Description: Catalysis of the reaction: an alpha-D-Man-(1->3)-[alpha-D-Man-(1->6)]-beta-D-Man-(1->4)-beta-D-GlcNAc-(1->4)-alpha-D-GlcNAc-diphospho-di-trans,poly-cis-dolichol + 2 GDP-alpha-D-mannose = an alpha-D-Man-(1->2)-alpha-D-Man-(1->2)-alpha-D-Man-(1->3)-[alpha-D-Man-(1->6)]-beta-D-Man-(1->4)-beta-D-GlcNAc-(1->4)-alpha-D-GlcNAc-diphospho-di-trans,poly-cis-dolichol + 2 GDP + 2 H+.
Identifier: GO:0004377
Parent terms: is a alpha-1,2-mannosyltransferase activity; is a GlcNAc(2)-PP-Dol mannosyltransferase activity
Aspect: molecular function
Evidence codes: IBA biological aspect of ancestor; IEA electronic annotation; IMP mutant phenotype; NAS non-traceable author statement

Genes annotated directly (2):
- LEW3 (UDP-Glycosyltransferase superfamily protein): enables, IMP PMID:19732381; IEA; IBA
- EBS3 (Alg9-like mannosyltransferase family): enables, NAS PMID:20023196
